# regulation of nuclear cell cycle DNA replication (GO:0033262)

Organism: Mus musculus
Source: miEAA, GO Annotations indirect mature

microRNAs (12):
mmu-miR-155-5p, mmu-miR-30b-5p, mmu-miR-181b-5p, mmu-miR-19b-3p, mmu-miR-149-5p, mmu-miR-340-5p, mmu-miR-7b-5p, mmu-miR-190a-5p, mmu-miR-3074-2-3p, mmu-miR-425-5p, mmu-miR-1958, mmu-miR-703
